Organism: Homo sapiens
Source: TFLink, small- and large-scale evidence

Targets (4):
- HOXA10 (homeobox A10)
- MUC16 (mucin 16, cell surface associated)
- NOD2 (nucleotide binding oligomerization domain containing 2)
- PRLH (prolactin releasing hormone)

Transcription factor: GZF1 (GDNF inducible zinc finger protein 1)
